arcus senilis
Rattus norvegicus, Rat Genome Database disease ontology annotations

A corneal disease in which there is a deposition of phospholipid and cholesterol in the corneal stroma and anterior sclera.

Identifier: DOID:11342
Synonyms: Arcus Corneae; arcus of cornea; Corneal Arcus
Parent terms: is a corneal degeneration; is a Corneal Opacity
Evidence codes: ISO sequence orthology

Genes annotated directly (2):
- Kera (keratocan): ISO PMID:10802664
- Ldlr (low density lipoprotein receptor): ISO from ClinVar PMID:10206683
